PT-2385
Homo sapiens, Probes & Drugs

Targets (6):
- VEGFA (vascular endothelial growth factor A): biochemical pActivity 7.38
- CYP2C19 (cytochrome P450 family 2 subfamily C member 19): biochemical pActivity 4.34
- ARNT (aryl hydrocarbon receptor nuclear translocator): biochemical pActivity 8.7
- HIF1A (hypoxia inducible factor 1 subunit alpha): inhibitor
- CYP2C9 (cytochrome P450 family 2 subfamily C member 9): biochemical pActivity 4.64
- EPAS1 (endothelial PAS domain protein 1): binding agent, inhibitor, antagonist; biochemical pActivity 7.3; cellular pActivity 7.38
